# sporadic amyotrophic lateral sclerosis

Organism: Mus musculus
Source: Rat Genome Database disease ontology annotations
Evidence codes: IAGP association of genotype and phenotype; ISO sequence orthology

An amyotrophic lateral sclerosis that is characterized by random occurance of ALS without any known cause or familial member with ALS.

Genes annotated directly (2):
- Kif1a (kinesin family member 1A): ISO from ClinVar PMID:25741868
- Pcdha9 (protocadherin alpha 9): IAGP from MouseDO

Identifier: DOID:0080917
Parent terms: is a amyotrophic lateral sclerosis
